# self

Organism: Homo sapiens
Source: Harmonizome dataset GeneRIF Biological Term Annotations
Set type: biological term
Association: gene-biological term associations from literature-supported statements describing functions of genes
Measurement: association by literature curation

Genes (54):
- ABL1 (ABL proto-oncogene 1, non-receptor tyrosine kinase)
- ADAM10 (ADAM metallopeptidase domain 10)
- AIRE (autoimmune regulator)
- APP (amyloid beta precursor protein)
- ATXN1 (ataxin 1)
- BACE1 (beta-secretase 1)
- BCL2L1 (BCL2 like 1)
- CD1A (CD1a molecule)
- CD1B (CD1b molecule)
- CD1C (CD1c molecule)
- CD46 (CD46 molecule)
- CD47 (CD47 molecule)
- CLDN1 (claudin 1)
- CLDN2 (claudin 2)
- CRP (C-reactive protein)
- CTLA4 (cytotoxic T-lymphocyte associated protein 4)
- CXCR6 (C-X-C motif chemokine receptor 6)
- DEFB103A (defensin beta 103A)
- DEFB4A (defensin beta 4A)
- DRD4 (dopamine receptor D4)
- ELAVL4 (ELAV like RNA binding protein 4)
- EPO (erythropoietin)
- FCN1 (ficolin 1)
- HLA-DMB (major histocompatibility complex, class II, DM beta)
- HLA-DRB1 (major histocompatibility complex, class II, DR beta 1)
- HSPD1 (heat shock protein family D (Hsp60) member 1)
- ID2 (inhibitor of DNA binding 2)
- IFI16 (interferon gamma inducible protein 16)
- IL10 (interleukin 10)
- IL1B (interleukin 1 beta)
- IL6 (interleukin 6)
- MAT2A (methionine adenosyltransferase 2A)
- MLANA (melan-A)
- MUC1 (mucin 1, cell surface associated)
- NANOG (Nanog homeobox)
- NLRP3 (NLR family pyrin domain containing 3)
- NPM1 (nucleophosmin 1)
- PRTN3 (proteinase 3)
- PSEN1 (presenilin 1)
- PTGS2 (prostaglandin-endoperoxide synthase 2)
- PYDC1 (pyrin domain containing 1)
- RHOA (ras homolog family member A)
- RIGI (RNA sensor RIG-I)
- SIRPA (signal regulatory protein alpha)
- SLC2A1 (solute carrier family 2 member 1)
- SLC6A4 (solute carrier family 6 member 4)
- SOX2 (SRY-box transcription factor 2)
- TAX1BP1 (Tax1 binding protein 1)
- TIGIT (T cell immunoreceptor with Ig and ITIM domains)
- TLR3 (toll like receptor 3)
- TLR7 (toll like receptor 7)
- TLR9 (toll like receptor 9)
- TRA (T cell receptor alpha locus)
- TRB (T cell receptor beta locus)
